negative regulation of osteoclast differentiation
Xenopus tropicalis, Gene Ontology annotations

Any process that stops, prevents, or reduces the frequency, rate or extent of osteoclast differentiation.

Identifier: GO:0045671
Synonyms: down regulation of osteoclast differentiation; down-regulation of osteoclast differentiation; downregulation of osteoclast differentiation
Parent terms: is a negative regulation of myeloid leukocyte differentiation; is a regulation of osteoclast differentiation
Regulates: negatively regulates osteoclast differentiation
Child terms with annotated genes: negative regulation of osteoclast development (2)
Aspect: biological process
Evidence codes: IBA biological aspect of ancestor

Genes annotated directly (2):
- gpr137b (G protein-coupled receptor 137B): involved in, IBA
- tmem178a (transmembrane protein 178A): involved in, IBA

Further genes annotated to more specific terms (2):
- fbxw7 (F-box and WD repeat domain containing 7)
- fbn1 (fibrillin 1)
